Organism: Homo sapiens
Source: Probes & Drugs

Targets (6):
- FTL (ferritin light chain): biochemical pActivity 5.3
- KMT2A (lysine methyltransferase 2A): biochemical pActivity 4.5
- LMNA (lamin A/C): biochemical pActivity 4.7
- MAPT (microtubule associated protein tau): biochemical pActivity 4.95
- MEN1 (menin 1): biochemical pActivity 4.5
- RORC (RAR related orphan receptor C): biochemical pActivity 4.45

Compound: WAY-642603
